Organism: Homo sapiens
Source: Harmonizome dataset Pathway Commons Protein-Protein Interactions
Set type: interacting protein
Association: protein-protein associations from low-throughput or high-throughput protein-protein interaction data
Measurement: association by data aggregation

Genes (23):
- DOK1 (docking protein 1)
- MAPK9 (mitogen-activated protein kinase 9)
- CKS1B (CDC28 protein kinase regulatory subunit 1B)
- RASA1 (RAS p21 protein activator 1)
- MAPK12 (mitogen-activated protein kinase 12)
- MAPK10 (mitogen-activated protein kinase 10)
- CDC34 (cell division cycle 34, ubiquitin conjugating enzyme)
- CUL1 (cullin 1)
- FBXO32 (F-box protein 32)
- SKP2 (S-phase kinase associated protein 2)
- HSPA4 (heat shock protein family A (Hsp70) member 4)
- POLR1H (RNA polymerase I subunit H)
- UBC (ubiquitin C)
- UBB (ubiquitin B)
- MAPK1 (mitogen-activated protein kinase 1)
- IKBKB (inhibitor of nuclear factor kappa B kinase subunit beta)
- MAPK14 (mitogen-activated protein kinase 14)
- PRKCI (protein kinase C iota)
- JUN (Jun proto-oncogene, AP-1 transcription factor subunit)
- MAPK3 (mitogen-activated protein kinase 3)
- UBD (ubiquitin like modifier D)
- CHUK (component of inhibitor of nuclear factor kappa B kinase complex)
- MAPK8 (mitogen-activated protein kinase 8)

Set: DUSP1
dual specificity phosphatase 1. The expression of DUSP1 gene is induced in human skin fibroblasts by oxidative/heat stress and growth factors. It specifies a protein with structural features similar to members of the non-receptor-type protein-tyrosine phosphatase family, and which has significant amino-acid sequence similarity to a Tyr/Ser-protein phosphatase encoded by the late gene H1 of vaccinia virus. The bacterially expressed and purified DUSP1 protein has intrinsic phosphatase activity, and specifically inactivates mitogen-activated protein (MAP) kinase in vitro by the concomitant dephosphorylation of both its phosphothreonine and phosphotyrosine residues. Furthermore, it suppresses the activation of MAP kinase by oncogenic ras in extracts of Xenopus oocytes. Thus, DUSP1 may play an important role in the human cellular response to environmental stress as well as in the negative regulation of cellular proliferation. [provided by RefSeq, Jul 2008] (NCBI Entrez Gene Database, 1843)
Link: http://www.ncbi.nlm.nih.gov/gene/1843
